Organism: Homo sapiens
Source: GenCC gene-disease validity submissions

Genes (1):
- DSC2 (desmocollin 2): definitive (semidominant, Ambry Genetics); strong (autosomal recessive, Genomics England PanelApp); strong (autosomal dominant, Labcorp Genetics (formerly Invitae)) PMID:17033975 PMID:20716751; limited (autosomal recessive, Labcorp Genetics (formerly Invitae)) PMID:18957847 PMID:21606396; 2 more

Disease: arrhythmogenic right ventricular dysplasia 11
Identifier: MONDO:0012506
